PD226367
Homo sapiens, Probes & Drugs

Targets (6):
- KDM4E (lysine demethylase 4E): biochemical pActivity 4.5
- HPGD (15-hydroxyprostaglandin dehydrogenase): biochemical pActivity 4.55
- MAPT (microtubule associated protein tau): biochemical pActivity 4.82
- ALDH1A1 (aldehyde dehydrogenase 1 family member A1): biochemical pActivity 4.45
- RORC (RAR related orphan receptor C): biochemical pActivity 7.4
- LMNA (lamin A/C): biochemical pActivity 4.6
